GO term: GDP-L-fucose salvage
Species: Arabidopsis thaliana
Database: Gene Ontology annotations
Description: The formation of GDP-L-fucose from L-fucose, without de novo synthesis. L-fucose is phosphorylated by fucokinase and then converted by fucose-1-phosphate guanylyltransferase (EC:2.7.7.30).
Identifier: GO:0042352
Synonyms: GDP-L-fucose biosynthesis, salvage pathway; GDP-L-fucose biosynthetic process, salvage pathway
Parent terms: is a GDP-L-fucose biosynthetic process; is a metabolic compound salvage
Aspect: biological process
Evidence codes: IBA biological aspect of ancestor; IDA direct assay

Genes annotated directly (1):
- FKGP (L-fucokinase/GDP-L-fucose pyrophosphorylase): acts upstream of or within, IDA PMID:18199744 | involved in, IBA
